Organism: Homo sapiens
Source: Harmonizome dataset TargetScan Predicted Nonconserved microRNA Targets
Set type: microRNA
Association: target gene-microRNA associations predicted using nonconserved miRNA seed sequences
Measurement: association by computational motif search

Genes (620):
UNK ZNF274 NRDE2 MBIP TRMT1L ZNF230 DPH6 INTS6L KLHL23 TRA2B STK3 CNTNAP5 AQR PIK3R1 RAD1 PXMP4 MAGEA2B VAX1 PLPP5 ZNF254 XRN1 C18ORF21 SLC35G1 SLC25A3 LIX1L
CACNA1I TMEM196 ADAMTS17 RPGR HEMK2 NUDT19 STEAP3 LRRIQ4 ACTR6 CRIPTO PHOSPHO2-KLHL23 PRKAR2B PPAT RBP3 ACTR8 NMUR1 GBP5 ZXDC ARAP2 DNAJC24 NEDD1 ARFGEF2 TMEM26 MERTK MAGEA2
CXorf58 KCNA2 ZFYVE1 ARHGEF38 BBS9 MAP1LC3B GCOM1 KRTAP24-1 STXBP3 POLR2M TLR5 NANP MEGF11 ACE FKRP CCNT2 CLEC4C PLCB4 IDO1 SOCS6 MIS12 EIF1 CLVS1 TMPRSS15 PCDHB4
DCP1B CXCL2 HAUS2 IFNA21 CBR4 EXOC8 FRY DST CMPK2 DIAPH2 TAF4B RNF126 TAMM41 USP53 EPCAM ARMCX5 RNASE4 SIRT1 FGFR2 ATP13A3 MAX THUMPD2 DCAF13 AGO4 NCOR1
NRBF2 AHSA1 LARP1B MTHFS ATP8B4 ANGPT1 EFR3B GPN3 DYRK3 ZNF91 ST20-MTHFS KBTBD2 TMEM192 ZNF493 ZNF519 ARL13B MRI1 METTL1 ZNF595 C8orf34 ANKS1B LPCAT2 RASA1 COL21A1 C6orf120
DCLRE1A NCKAP5 SYT14 WLS ANKRD42 TASOR NIN TRIQK ANGPTL1 PCDHB7 SUV39H2 PI15 PPM1K RRM2 PFAS ARHGEF35 TBC1D31 SLC1A3 URB2 ANO5 SSPN VSNL1 ACTR3 CBLL1 SRP72
VAMP4 GATM UPF3A COX7A2L MAGEB16 PWWP2A YRDC PIGN GUCA1B SSBP2 CCN3 DLC1 SGTB SVEP1 STYK1 ARHGAP6 KLHL3 TATDN3 VCPKMT SYT15 FRMPD4 CEP41 RFX3 NIPSNAP2 DPPA4
EML6 MYOM1 INSIG2 PLAG1 PATJ AFF2 DEPDC1 TRIM34 SHPRH JAK1 PLEKHA1 KCNH5 ANGPTL3 ACOT2 LGI2 TRIM6-TRIM34 DSEL KPNA4 CXCL16 PPP2CA PKP1 PM20D2 GCFC2 PCDH10 RBAK
IGFL2 BEND7 NETO2 PCK1 NUCKS1 PDGFD FSTL5 STX16 SNIP1 ZNF248 RAPH1 NUDCD1 WDR17 VENTX HERPUD2 GTF2H2 CAMSAP2 TTLL7 VGLL3 ACOT1 TMEM18 CACNA2D1 CXCL10 NSUN3 SDAD1
LYPD6 CEP135 EIF2B1 ESAM STK17A TMEM116 MPPE1 PAX4 CNOT1 ATP6V1A FAM3C STARD8 CDC50A BHLHE41 SEM1 ZNF28 MS4A7 FAM184A SGMS2 RP2 GTF2H2C_2 NEK3 GTF2H2C SLCO4C1 TBP
COL6A6 HDC YTHDC2 GLUD1 B4GALT6 FBXL17 NEK1 MAPK9 TLR6 SFXN3 NPY5R CNN3 JADE1 RAB31 GLRA3 TYRP1 TMCO1 ZNF181 HAUS3 LEMD3 LOC100506422 CAMSAP1 LIAT1 ZNF829 MYO9B
SCARF1 NPY RIMKLB ZNF536 KIF3A LRRFIP1 AFG2A CCDC150 CASD1 ZFP37 RXRG ANGEL1 PGM2 NUP62CL ATXN7L3B TNFRSF19 MFN1 CHRNA5 PEAR1 FAM133A PCDHB16 SNX3 KANSL1L CASP7 ATIC
OPN5 NLRP8 SLC15A5 CDS2 NT5DC3 ZNF772 BCKDHB C18orf54 NDUFAF4 ASCC3 FANCF MNAT1 MAN1A2 RBBP4 HARBI1 MCM10 ANKRD44 PTX3 CCDC14 AK2 SIK3 OTOR TRPC5OS BEX4 SLC35F2
SLC35F3 GBP7 TCEAL7 HYDIN NDFIP2 FHIP2A SOWAHD AKIRIN1 TEP1 HLTF KIF2C STARD3NL UBE2D1 MISO1 SEC23A WDR77 DLAT CCDC68 SEPTIN8 MZT1 DNAJC25 AKAP1 TASP1 MARK1 BCL2L2-PABPN1
SMCHD1 ZNF786 TACSTD2 ENPP6 TAF1 HNRNPD IL18R1 RNF125 CRISPLD1 ZNF680 TTLL2 MPO ZNF260 PABPN1 KLHL28 RPAIN ASB5 LRAT BIRC2 SLC25A31 STX18 CDC73 IRX2 CXCL3 SMCR8
PRIM1 CCDC85A RFC1 ITPRID2 NDUFAB1 PDP1 MAP3K7CL BTBD7 LSM8 THBS2 SERAC1 FAS RSPH4A OTUD4 GNG2 RGS18 CEMIP2 NAV1 TSPAN12 CFL2 FKBP14 GBP4 LEPROTL1 GDF10 VIP
PANX1 DYNLL2 MRPL14 NANOGNB PPM1A HOPX SUMO4 TACR1 MLPH SMIM19 CYCS GASK1B KCNK1 EPHA3 PUM3 TIGD6 ALMS1 CNTN4 UACA ZNF461 FLT1 LMO7 DCAF17 TOP2A PDZD2
PAFAH1B2 ST8SIA4 CCDC32 SPESP1 PLEKHM3 ADGRF4 SLC44A1 MID2 FGF2 WDTC1 TPM1 OGG1 USP25 PRR27 CALML4 TFAM ELL2 PPIP5K2 FBXW2 AGO3 KIAA1143 CACNG3 PRKCB TRAF3 EXTL2
PROX1 CLIP4 MCOLN2 VANGL1 ANAPC16 SEC24D SYTL4 TNFSF15 TSLP KCNE3 TNN MYSM1 CSAD OTULIN OR10W1 GPLD1 PTP4A1 KCNT2 ITCH PCDH7 GDAP1 ANO4 CPS1 ATPSCKMT PDE4D
FAM204A PDE3B YEATS4 KCNAB1 UVSSA ZBTB1 GSR VPS25 BRWD1 PGAP1 LGSN TRAF5 CHM ETNK1 CDC14A REEP3 L2HGDH GFI1 ANKRD13A LAMP2 PMS1 ADAMTS18 GCC1 MICB COMMD6
TMEM167B GNAI1 AP1S3 SOWAHC STRBP PLA2G4A GOLGA7 UFM1 CCDC117 RNF19B PPBP SEPTIN3 STBD1 NCOA2 MAST4 MAN2A1 ATAD1 TSLIG3A TSEN34 DNHD1 DSCAML1 ROCK2 PIGX CEP57 PFKFB2
ESM1 SARAF KCNG3 FPGT CCER1 ZNF264 ATG4C PPP2CB PLD1 GALNS TOR1AIP2 TIMM9 SDCCAG8 DCP1A RGPD8 TOPBP1 PTCD2 IKBIP PRDM10 CLEC6A AP1S2 SGK1 TRIM10 LIPA ZXDB
TMEM144 CEBPB PEX11B IQCJ SLC25A12 HOMER1 TAF5L EXOSC6 CETN3 NKX3-1 HGF TM2D2 NIFK BTNL9 ZNF576 COG6 ZBTB5 FAM90A7 CEP19 LANCL3 HMCES SLC35E3 CD8A ERO1B MCAM
C5orf47 NUS1 WDR3 TMOD2 LYPLA1 COLEC12 WDR76 KIAA1671 RIC3 CSRP3 FAM13A CMTM6 IMPA1 NAP1L1 BMF CLDN16 CADM2 CENPE NDRG4 ATP5MG ZDHHC17 OR11A1 RABL2B LATS1 DNAJC10
RABL2A NHLRC1 RPE IL17F PER3 WDR5B PAWR OSBPL11 AMHR2 ZNF177 UBQLN2 RGS4 APRG1 FTO ZNF559-ZNF177 ANKRD6 CACNA1G ZNF267 RNLS HCN3

Set: hsa-miR-4789-3p
Link: http://www.targetscan.org/cgi-bin/targetscan/vert_70/targetscan.cgi?mirg=hsa-miR-4789-3p
